Organism: Methylotuvimicrobium buryatense 5GB1
Source: iModulonDB, dataset modulome
Method: independent component analysis of an RNA expression compendium
Expression variance explained: 4.45%

Member genes:
- EQU24_RS00940: hypothetical protein
- EQU24_RS02555: hypothetical protein [Cell motility]
- EQU24_RS03415: transglutaminase family protein [Amino acid transport and metabolism]
- EQU24_RS03420: circularly permuted type 2 ATP-grasp protein [Function unknown]
- EQU24_RS03425: transglutaminase family protein [Amino acid transport and metabolism]
- EQU24_RS03580: SulP family inorganic anion transporter [Inorganic ion transport and metabolism]
- EQU24_RS03640: hypothetical protein [Amino acid transport and metabolism]
- EQU24_RS04700: glycogen/starch/alpha-glucan family phosphorylase [Carbohydrate transport and metabolism]
- EQU24_RS05720: SulP family inorganic anion transporter [Intracellular trafficking, secretion, and vesicular transport]
- EQU24_RS07165: ammonium transporter [Inorganic ion transport and metabolism]
- EQU24_RS07170: P-II family nitrogen regulator [Transcription]
- EQU24_RS07175: ammonium transporter [Inorganic ion transport and metabolism]
- glnK (EQU24_RS07180): P-II family nitrogen regulator [Transcription]
- EQU24_RS07190: nitrogen regulation protein NR(II) [Signal transduction mechanisms]
- ntrC (EQU24_RS07195): nitrogen regulation protein NR(I) [Signal transduction mechanisms]
- EQU24_RS07240: DUF2934 domain-containing protein [Lipid transport and metabolism]
- EQU24_RS07870: alpha-amylase [Carbohydrate transport and metabolism]
- EQU24_RS08410: response regulator [Signal transduction mechanisms]
- EQU24_RS08415: hypothetical protein
- EQU24_RS08970: ANTAR domain-containing protein [Transcription]
- EQU24_RS08975: MFS transporter [Inorganic ion transport and metabolism]
- EQU24_RS08980: hypothetical protein
- nirB (EQU24_RS08985): nitrite reductase large subunit [Energy production and conversion]
- nirD (EQU24_RS08990): nitrite reductase small subunit NirD [Inorganic ion transport and metabolism]
- EQU24_RS08995: PhzF family phenazine biosynthesis protein [Function unknown]
- cynS (EQU24_RS09000): cyanase [Inorganic ion transport and metabolism]
- EQU24_RS09005: bifunctional protein-serine/threonine kinase/phosphatase [Transcription]
- EQU24_RS09010: formate/nitrite transporter family protein [Inorganic ion transport and metabolism]
- EQU24_RS10735: DUF4242 domain-containing protein [Function unknown]
- EQU24_RS12620: ABC transporter substrate-binding protein [Inorganic ion transport and metabolism]
- EQU24_RS12625: ABC transporter permease [Inorganic ion transport and metabolism]
- EQU24_RS12630: ATP-binding cassette domain-containing protein [Inorganic ion transport and metabolism]
- EQU24_RS12635: hypothetical protein [Function unknown]
- EQU24_RS12640: NAD(P)/FAD-dependent oxidoreductase [Energy production and conversion]
- EQU24_RS12645: nitrate reductase [Energy production and conversion]
- EQU24_RS12805: IS4 family transposase [Replication, recombination and repair]
- ureE (EQU24_RS14875): urease accessory protein UreE [Post-translational modification, protein turnover, and chaperones]
- EQU24_RS14885: urease subunit beta [Amino acid transport and metabolism]
- ureA (EQU24_RS14890): urease subunit gamma [Amino acid transport and metabolism]
- EQU24_RS14895: urease accessory protein UreD [Post-translational modification, protein turnover, and chaperones]
- EQU24_RS14900: HupE/UreJ family protein [Post-translational modification, protein turnover, and chaperones]
- EQU24_RS14910: ABC transporter ATP-binding protein [Amino acid transport and metabolism]
- urtD (EQU24_RS14915): urea ABC transporter ATP-binding protein UrtD [Function unknown]
- EQU24_RS16200: EAL domain-containing protein [Signal transduction mechanisms]
- EQU24_RS16225: circularly permuted type 2 ATP-grasp protein [Function unknown]
- EQU24_RS16230: alpha-E domain-containing protein [Function unknown]
- EQU24_RS17155: NifX-associated nitrogen fixation protein [Function unknown]
- EQU24_RS17160: nitrogen fixation protein NifX [Function unknown]
- nifL (EQU24_RS17270): nitrogen fixation negative regulator NifL [Transcription]
- EQU24_RS19170: porin [Lipid transport and metabolism]

iModulon: 14 iModulon
Category: Uncharacterized
